Organism: Drosophila melanogaster
Source: FlyEnrichr library GO Biological Process 2018
Set type: genes annotated to a Gene Ontology biological process

Genes (104):
esg phyl Fmr1 Pex1 hkb CycE LIMK1 imd lute tou Liprin-alpha vvl mbl cact gsb GlcAT-P Nrx-1 sens Es2 drl Ror Got2 CycA TBPH crb
Dscam1 HGTX Ced-12 sad puc l(1)sc loqs spz pros oc zfh1 CG13001 Lar ftz Alp4 spg Smn spen Lam nej InR mtg klu rib EcR
Rnp4F cas zfh2 Eph sna lbl beta-Spec Usp20-33 dmt elav cnn jing sick eve Reph Stat92E Lim3 Blimp-1 rho pim sol CG17068 alpha-Spec Imp spdo
e(y)3 MED25 spo bib NT1 lbm CG10365 spi Vav smo Sin3A Nrt mam alphaTub67C repo lbe aPKC mas bon numb Doa caps wupA Ras85D dlg1
mbc ind fru Gfrl

Gene list: Sema1a
